Organism: Homo sapiens
Source: Rat Genome Database disease ontology annotations
Evidence codes: EXP inferred from experiment; IAGP association of genotype and phenotype

Genes annotated directly (1):
- LONP1 (lon peptidase 1, mitochondrial): EXP from CTD; IAGP from ClinVar; IAGP from OMIM; 6 more

Disease: CODAS syndrome
A syndrome characterized by developmental delay, and cerebral, ocular, dental, auricular, and skeletal anomalies that has material basis in homozygous or compound heterozygous mutation in LONP1 on 19p13.3.
Identifier: DOID:0111274
Synonyms: cerebral, ocular, dental, auricular, and skeletal anomalies syndrome; cerebral, ocular, dental, auricular, and skeletal syndrome; cerebral, ocular, dental, auricular, skeletal anomalies syndrome; cerebro-oculo-dento-auriculo-skeletal syndrome; LONP1-RELATED CONDITION
Parent terms: is a autosomal recessive disease; is a syndrome; is a osteochondrodysplasia; is a Congenital Hip Dislocation; is a Growth Disorders; is a Eye Abnormalities; is a Craniofacial Abnormalities; is a Tooth Abnormalities
